Organism: Homo sapiens
Source: miEAA, miRTarBase mature

microRNAs (19):
hsa-miR-1251-5p, hsa-miR-129-5p, hsa-miR-130b-5p, hsa-miR-3161, hsa-miR-3163, hsa-miR-3662, hsa-miR-4680-5p, hsa-miR-4684-5p, hsa-miR-4701-5p, hsa-miR-4753-3p, hsa-miR-517-5p, hsa-miR-588, hsa-miR-599, hsa-miR-645, hsa-miR-6823-5p, hsa-miR-6854-5p, hsa-miR-6885-3p, hsa-miR-7158-5p, hsa-miR-942-5p

microRNA set: ADAMTS18
